Organism: Homo sapiens
Source: miEAA, GO Annotations indirect mature

microRNAs (363):
hsa-let-7a-5p, hsa-let-7b-5p, hsa-let-7c-5p, hsa-let-7d-5p, hsa-let-7e-5p, hsa-let-7f-5p, hsa-let-7g-5p, hsa-let-7i-5p, hsa-miR-106b-5p, hsa-miR-107, hsa-miR-1178-3p, hsa-miR-1184, hsa-miR-1224-3p, hsa-miR-1228-3p, hsa-miR-122b-5p, hsa-miR-1233-5p, hsa-miR-1234-3p, hsa-miR-1237-3p, hsa-miR-124-3p, hsa-miR-1248, hsa-miR-1249-5p, hsa-miR-1250-3p, hsa-miR-125a-3p, hsa-miR-1260a, hsa-miR-1260b,
hsa-miR-1273h-5p, hsa-miR-129-5p, hsa-miR-1294, hsa-miR-1299, hsa-miR-130b-5p, hsa-miR-132-5p, hsa-miR-1321, hsa-miR-134-5p, hsa-miR-139-3p, hsa-miR-143-3p, hsa-miR-149-3p, hsa-miR-150-5p, hsa-miR-153-5p, hsa-miR-1539, hsa-miR-155-5p, hsa-miR-17-5p, hsa-miR-181a-5p, hsa-miR-181b-5p, hsa-miR-181c-5p, hsa-miR-181d-5p, hsa-miR-186-3p, hsa-miR-186-5p, hsa-miR-188-3p, hsa-miR-18a-3p, hsa-miR-191-3p,
hsa-miR-1915-5p, hsa-miR-192-5p, hsa-miR-193a-5p, hsa-miR-193b-3p, hsa-miR-195-3p, hsa-miR-197-3p, hsa-miR-1976, hsa-miR-19a-5p, hsa-miR-19b-1-5p, hsa-miR-19b-2-5p, hsa-miR-202-3p, hsa-miR-203b-3p, hsa-miR-2053, hsa-miR-20a-5p, hsa-miR-20b-5p, hsa-miR-21-5p, hsa-miR-2116-3p, hsa-miR-214-3p, hsa-miR-215-5p, hsa-miR-219a-1-3p, hsa-miR-22-3p, hsa-miR-222-3p, hsa-miR-223-5p, hsa-miR-24-1-5p, hsa-miR-24-2-5p,
hsa-miR-24-3p, hsa-miR-26b-5p, hsa-miR-28-3p, hsa-miR-28-5p, hsa-miR-30b-3p, hsa-miR-30b-5p, hsa-miR-30c-1-3p, hsa-miR-30c-2-3p, hsa-miR-30c-5p, hsa-miR-3118, hsa-miR-3121-5p, hsa-miR-3122, hsa-miR-3127-3p, hsa-miR-3140-3p, hsa-miR-3141, hsa-miR-3148, hsa-miR-3156-3p, hsa-miR-3159, hsa-miR-3160-3p, hsa-miR-3163, hsa-miR-3189-5p, hsa-miR-3200-3p, hsa-miR-324-3p, hsa-miR-324-5p, hsa-miR-329-3p,
hsa-miR-330-5p, hsa-miR-335-5p, hsa-miR-33a-5p, hsa-miR-342-3p, hsa-miR-34a-3p, hsa-miR-34a-5p, hsa-miR-3606-3p, hsa-miR-3613-3p, hsa-miR-3616-5p, hsa-miR-3617-3p, hsa-miR-3619-5p, hsa-miR-362-3p, hsa-miR-3620-3p, hsa-miR-3659, hsa-miR-3664-5p, hsa-miR-3668, hsa-miR-3672, hsa-miR-3689a-3p, hsa-miR-3689b-3p, hsa-miR-3689c, hsa-miR-3689d, hsa-miR-370-3p, hsa-miR-374a-5p, hsa-miR-375-3p, hsa-miR-377-3p,
hsa-miR-377-5p, hsa-miR-378a-5p, hsa-miR-380-3p, hsa-miR-382-3p, hsa-miR-382-5p, hsa-miR-383-3p, hsa-miR-3913-5p, hsa-miR-3918, hsa-miR-3921, hsa-miR-3929, hsa-miR-3934-3p, hsa-miR-3934-5p, hsa-miR-3940-5p, hsa-miR-3943, hsa-miR-410-3p, hsa-miR-412-3p, hsa-miR-423-3p, hsa-miR-423-5p, hsa-miR-4277, hsa-miR-4278, hsa-miR-4279, hsa-miR-4284, hsa-miR-4291, hsa-miR-4301, hsa-miR-4308,
hsa-miR-4312, hsa-miR-4315, hsa-miR-4316, hsa-miR-432-5p, hsa-miR-4320, hsa-miR-433-5p, hsa-miR-4446-5p, hsa-miR-4458, hsa-miR-4460, hsa-miR-4468, hsa-miR-4478, hsa-miR-4487, hsa-miR-4500, hsa-miR-4507, hsa-miR-450a-1-3p, hsa-miR-4510, hsa-miR-4514, hsa-miR-4522, hsa-miR-4524a-3p, hsa-miR-4534, hsa-miR-455-3p, hsa-miR-4635, hsa-miR-4645-5p, hsa-miR-4653-3p, hsa-miR-4653-5p,
hsa-miR-4659a-3p, hsa-miR-4659b-3p, hsa-miR-4662a-5p, hsa-miR-4668-5p, hsa-miR-4673, hsa-miR-4676-5p, hsa-miR-4677-3p, hsa-miR-4679, hsa-miR-4680-5p, hsa-miR-4682, hsa-miR-4685-5p, hsa-miR-4692, hsa-miR-4699-5p, hsa-miR-4700-3p, hsa-miR-4708-5p, hsa-miR-4713-5p, hsa-miR-4714-5p, hsa-miR-4716-3p, hsa-miR-4723-5p, hsa-miR-4727-3p, hsa-miR-4728-5p, hsa-miR-4732-5p, hsa-miR-4733-3p, hsa-miR-4736, hsa-miR-4739,
hsa-miR-4753-3p, hsa-miR-4755-3p, hsa-miR-4756-5p, hsa-miR-4762-5p, hsa-miR-4770, hsa-miR-4774-3p, hsa-miR-4778-3p, hsa-miR-4782-5p, hsa-miR-4786-3p, hsa-miR-4795-5p, hsa-miR-483-3p, hsa-miR-484, hsa-miR-488-3p, hsa-miR-495-3p, hsa-miR-497-3p, hsa-miR-5004-3p, hsa-miR-503-5p, hsa-miR-504-5p, hsa-miR-5088-5p, hsa-miR-513a-3p, hsa-miR-513b-3p, hsa-miR-513c-3p, hsa-miR-514a-5p, hsa-miR-516b-5p, hsa-miR-518c-5p,
hsa-miR-519d-3p, hsa-miR-520g-3p, hsa-miR-520h, hsa-miR-532-3p, hsa-miR-548a-3p, hsa-miR-548aa, hsa-miR-548ae-3p, hsa-miR-548ah-3p, hsa-miR-548aj-3p, hsa-miR-548am-3p, hsa-miR-548an, hsa-miR-548ap-3p, hsa-miR-548aq-3p, hsa-miR-548ar-3p, hsa-miR-548as-3p, hsa-miR-548at-3p, hsa-miR-548ay-3p, hsa-miR-548az-3p, hsa-miR-548e-3p, hsa-miR-548f-3p, hsa-miR-548j-3p, hsa-miR-548t-3p, hsa-miR-548x-3p, hsa-miR-558, hsa-miR-5582-3p,
hsa-miR-5584-3p, hsa-miR-5586-3p, hsa-miR-5688, hsa-miR-5698, hsa-miR-5706, hsa-miR-571, hsa-miR-573, hsa-miR-574-5p, hsa-miR-575, hsa-miR-582-3p, hsa-miR-586, hsa-miR-601, hsa-miR-6072, hsa-miR-6086, hsa-miR-6088, hsa-miR-6089, hsa-miR-6127, hsa-miR-6129, hsa-miR-6130, hsa-miR-6133, hsa-miR-6134, hsa-miR-615-3p, hsa-miR-627-3p, hsa-miR-627-5p, hsa-miR-629-3p,
hsa-miR-640, hsa-miR-645, hsa-miR-6499-3p, hsa-miR-6513-5p, hsa-miR-6514-5p, hsa-miR-6516-3p, hsa-miR-6516-5p, hsa-miR-665, hsa-miR-6732-5p, hsa-miR-675-3p, hsa-miR-6750-3p, hsa-miR-6756-3p, hsa-miR-6757-5p, hsa-miR-6768-3p, hsa-miR-6778-3p, hsa-miR-6779-5p, hsa-miR-6780a-5p, hsa-miR-6785-5p, hsa-miR-6788-5p, hsa-miR-6790-3p, hsa-miR-6794-5p, hsa-miR-6797-5p, hsa-miR-6799-5p, hsa-miR-6805-5p, hsa-miR-6808-5p,
hsa-miR-6819-3p, hsa-miR-6821-3p, hsa-miR-6825-5p, hsa-miR-6832-3p, hsa-miR-6832-5p, hsa-miR-6837-5p, hsa-miR-6844, hsa-miR-6851-5p, hsa-miR-6864-3p, hsa-miR-6865-3p, hsa-miR-6866-5p, hsa-miR-6867-5p, hsa-miR-6868-3p, hsa-miR-6870-3p, hsa-miR-6870-5p, hsa-miR-6877-3p, hsa-miR-6880-5p, hsa-miR-6883-5p, hsa-miR-6885-3p, hsa-miR-6891-3p, hsa-miR-6893-3p, hsa-miR-6893-5p, hsa-miR-6895-5p, hsa-miR-7-1-3p, hsa-miR-7-2-3p,
hsa-miR-7-5p, hsa-miR-7106-5p, hsa-miR-7107-5p, hsa-miR-7109-3p, hsa-miR-7110-3p, hsa-miR-7111-5p, hsa-miR-7113-5p, hsa-miR-7156-3p, hsa-miR-7158-3p, hsa-miR-744-3p, hsa-miR-744-5p, hsa-miR-759, hsa-miR-760, hsa-miR-761, hsa-miR-764, hsa-miR-769-5p, hsa-miR-7843-3p, hsa-miR-7847-3p, hsa-miR-7977, hsa-miR-8055, hsa-miR-8060, hsa-miR-8078, hsa-miR-8081, hsa-miR-8082, hsa-miR-8485,
hsa-miR-873-5p, hsa-miR-874-5p, hsa-miR-877-5p, hsa-miR-887-5p, hsa-miR-922, hsa-miR-92a-3p, hsa-miR-93-3p, hsa-miR-93-5p, hsa-miR-937-5p, hsa-miR-940, hsa-miR-942-5p, hsa-miR-95-3p, hsa-miR-98-5p

microRNA set: early endosome to Golgi transport (GO:0034498)
